Organism: Danio rerio
Source: Gene Ontology annotations
Aspect: biological process
Evidence codes: IMP mutant phenotype

Genes annotated directly (1):
- uspl1 (ubiquitin specific peptidase like 1): involved in, IMP PMID:22878415

GO term: protein localization to Cajal body
A process in which a protein is transported to, or maintained in, a location within a Cajal body.
Identifier: GO:1904867
Synonyms: protein localisation in Cajal body; protein localisation to Cajal body; protein localization in Cajal body
Parent terms: is a protein localization to nuclear body
